Organism: Mus musculus
Source: Alliance of Genome Resources disease annotations
Evidence codes: IEA electronic annotation

Associated genes (1):
- Sag (S-antigen, retina and pineal gland (arrestin)): implicated via orthology, IEA based on SAG (Hsa)

Further genes annotated to more specific terms (15):
Cacna1f, Lrit3, Grm6, Slc24a1, Gnb3, Trpm1, Trpv3, Pde6b, Gpr179, Gnat1, Grk1, Rho, Nyx, Cabp4, Gucy2e

Disease: hereditary night blindness
Identifier: DOID:8498
Synonyms: congenital night blindness; Oguchi's disease; Oguchi disease; Stationary night blindness, Oguchi type
Parent terms: is a night blindness; is a Hereditary Eye Diseases
Child terms with annotated genes: congenital stationary night blindness (16)
